Organism: Homo sapiens
Source: DSigDB
Evidence: approved drug, PubChem bioassay activity

Targets (10):
- ADRA2A (adrenoceptor alpha 2A)
- ADRA1A (adrenoceptor alpha 1A)
- CYP1A2 (cytochrome P450 family 1 subfamily A member 2)
- ADRA1B (adrenoceptor alpha 1B)
- ADRA2C (adrenoceptor alpha 2C)
- ADRA2B (adrenoceptor alpha 2B)
- CYP2D6 (cytochrome P450 family 2 subfamily D member 6 (gene/pseudogene)): Potency 0.002 uM; Ki 0.0033 uM; Ki 0.0035 uM; Ki 0.0046 uM
- CYP2C9 (cytochrome P450 family 2 subfamily C member 9): Potency 10.0 uM
- ADRA1D (adrenoceptor alpha 1D)
- CYP3A4 (cytochrome P450 family 3 subfamily A member 4): Potency 10.0 uM

Compound: Ajmalicine
